Organism: Mus musculus
Source: Mouse Genome Informatics, Mammalian Phenotype annotations of single-gene genotypes

Genes whose perturbation gives this phenotype (31):
- Invs (inversin): Invs<inv>/Invs<inv> PMID:16325766
- Foxj1 (forkhead box J1): Foxj1<tm1Bph>/Foxj1<tm1Bph> PMID:16325766
- Gdf1 (growth differentiation factor 1): Gdf1<tm1Sjl>/Gdf1<tm1Sjl> PMID:10700179
- Pierce1 (piercer of microtubule wall 1): Pierce1<Gt(OST3440)Lex>/Pierce1<Gt(OST3440)Lex> PMID:27305836
- Pitx2 (paired-like homeodomain transcription factor 2): Pitx2<tm1Sac>/Pitx2<tm1Sac> PMID:10498698; Pitx2<tm2Sac>/Pitx2<tm2Sac> PMID:10498698; Pitx2<tm1Kki>/Pitx2<tm1Kki> PMID:10572050; 8 more
- Dnah11 (dynein, axonemal, heavy chain 11): Dnah11<iv>/Dnah11<iv> PMID:2612382; Dnah11<b2b2349Clo>/Dnah11<b2b2349Clo>
- Megf8 (multiple EGF-like-domains 8): Megf8<hlb611>/Megf8<hlb611> PMID:19218456; Megf8<hlb611>/Megf8<hlb611> PMID:18043505; Megf8<b2b1702.2Clo>/Megf8<b2b1702.2Clo>; 1 more
- b2b2821Clo: b2b2821Clo/b2b2821Clo
- Nek8 (NIMA (never in mitosis gene a)-related expressed kinase 8): Nek8<tm1Bei>/Nek8<tm1Bei> PMID:23274954
- Cfc1 (cryptic, EGF-CFC family member 1): Cfc1<tm1Cbm>/Cfc1<tm1Cbm> PMID:10574770; Cfc1<tm1Mms>/Cfc1<tm1Mms> PMID:10521397; Cfc1<b2b970Clo>/Cfc1<b2b970Clo>; 1 more
- Acvr2b (activin receptor IIB): Acvr2b<tm1Enl>/Acvr2b<tm1Enl> PMID:9242489; Acvr2b<tm1Enl>/Acvr2b<tm1Enl> PMID:16991118; Acvr2b<tm1Spo>/Acvr2b<tm1Spo> PMID:16991118
- Anks6 (ankyrin repeat and sterile alpha motif domain containing 6): Anks6<tm1d(KOMP)Wtsi>/Anks6<tm1d(KOMP)Wtsi> PMID:32886109
- lrm2: lrm2/lrm2 PMID:19235720
- Nat8f5 (N-acetyltransferase 8 (GCN5-related) family member 5): Nat8f5<b2b1702.1Clo>/Nat8f5<b2b1702.1Clo>
- Zic2 (zinc finger protein of the cerebellum 2): Zic2<iso>/Zic2<iso> PMID:29992973
- b2b997Clo: b2b997Clo/b2b997Clo
- gpg2: gpg2/gpg2 PMID:19235720
- lrm1: lrm1/lrm1 PMID:19235720
- Atmin (ATM interactor): Atmin<gpg6>/Atmin<gpg6> PMID:19235720
- Ciroz (ciliated left-right organizer protein containing ZP-N domains): Ciroz<b2b1167Clo>/Ciroz<b2b1167Clo>
- Cited2 (Cbp/p300-interacting transactivator, with Glu/Asp-rich carboxy-terminal domain, 2): Cited2<tm1Jpmb>/Cited2<tm1Jpmb> PMID:15750185; Cited2<tm1Bha>/Cited2<tm1Bha> PMID:15475956; Cited2<tm1Ycy>/Cited2<tm1Ycy> PMID:18358466
- b2b1146Clo: b2b1146Clo/b2b1146Clo
- Foxh1 (forkhead box H1): Foxh1<b2b2662Clo>/Foxh1<b2b2662Clo>
- Pkd1l1 (polycystic kidney disease 1 like 1): Pkd1l1<rks>/Pkd1l1<rks> PMID:21307093
- Psme4 (proteasome (prosome, macropain) activator subunit 4): Psme4<b2b1508Clo>/Psme4<b2b1508Clo>
- Nodal (nodal growth differentiation factor): Nodal<tm1Mku>/Nodal<tm1.1Mku> PMID:11311163; Nodal<tm2Rob>/Nodal<tm2Rob> PMID:12091315; Nodal<tm1Hmd>/Nodal<tm1Hmd> PMID:12654299; 2 more
- Pkd2 (polycystin 2, transient receptor potential cation channel): Pkd2<lrm4>/Pkd2<lrm4> PMID:19235720; Pkd2<lrm4>/Pkd2<lrm4> PMID:21307093
- Mmp21 (matrix metallopeptidase 21): Mmp21<b2b2458Clo>/Mmp21<b2b2458Clo>
- Mosmo (modulator of smoothened): Mosmo<em1Rroh>/Mosmo<em1Rroh> PMID:34486668
- Zic3 (zinc finger protein of the cerebellum 3): Zic3<tm1Bca>/Zic3<tm1Bca> PMID:11959836; Zic3<tm1Bca>/Y PMID:11959836; Zic3<tm1Bca>/Zic3<+> PMID:11959836
- b2b2736Clo: b2b2736Clo/b2b2736Clo

Phenotype: right pulmonary isomerism
anomaly in the asymmetry of the lung such that the lobes on both the left and right side have the morphology normally seen on the right side of the body
Identifier: MP:0000531
Parent terms: is a right-sided isomerism; is a abnormal left lung morphology; is a abnormal lung position or orientation
